Organism: Mus musculus
Source: miEAA, miRTarBase mature

microRNAs (3):
mmu-miR-709 mmu-miR-495-3p mmu-miR-1192

microRNA set: Espnl
